# cell adhesion mediated by integrin

Organism: Caenorhabditis elegans
Source: Gene Ontology annotations
Aspect: biological process
Evidence codes: IBA biological aspect of ancestor; IGI genetic interaction

The attachment of a cell, either to another cell or to an underlying substrate such as the extracellular matrix, via an integrin, a heterodimeric adhesion receptor formed by the non-covalent association of particular alpha and beta subunits.

Genes annotated directly (2):
- spon-1 (Spondin-1): involved in, IGI with ina-1 PMID:18614580
- pat-3 (Integrin beta pat-3): involved in, IBA

Further genes annotated to more specific terms (1):
ina-1

Identifier: GO:0033627
Synonyms: cell adhesion mediated by integrin complex
Parent terms: is a cell adhesion
Child terms with annotated genes: cell-cell adhesion mediated by integrin (1)
